# histone deacetylase activity, hydrolytic mechanism

Organism: Xenopus tropicalis
Source: Gene Ontology annotations
Aspect: molecular function
Evidence codes: IEA electronic annotation

Catalysis of the reaction: H2O + N6-acetyl-L-lysyl-[histone] = acetate + L-lysyl-[histone].

Genes annotated directly: enables, IEA (11):
- hdac4 (histone deacetylase 4)
- hdac5 (histone deacetylase 5)
- hdac6 (histone deacetylase 6)
- hdac1 (histone deacetylase 1)
- hdac10 (histone deacetylase 10)
- hdac9 (histone deacetylase 9)
- hdac11 (histone deacetylase 11)
- hdac8 (histone deacetylase 8)
- hdac7 (histone deacetylase 7)
- hdac3 (histone deacetylase 3)
- hdac2 (histone deacetylase 2)

Identifier: GO:0141221
Synonyms: histone deacetylase activity, NAD-independent
Parent terms: is a histone deacetylase activity; is a hydrolase activity, acting on carbon-nitrogen (but not peptide) bonds, in linear amides
